Set: MP:0009746 enhanced behavioral response to xenobiotic
Species: Mus musculus
Database: Enrichr library MGI Mammalian Phenotype 2017
Set type: genes associated with a phenotype

Genes (17):
Nr4a2, Sod1, Slitrk5, Cyp1a2, Ryr1, Cyp2e1, Htr2c, Bace1, Gabrg2, Pde11a, Clcn3, Slc6a1, Pnoc, Cacna1a, Drd2, Adh7, Lmtk3
